growth hormone receptor signaling pathway
Gallus gallus, Gene Ontology annotations

The series of molecular signals generated as a consequence of growth hormone receptor binding to its physiological ligand.

Identifier: GO:0060396
Synonyms: growth hormone receptor signalling pathway
Parent terms: is a cell surface receptor protein tyrosine kinase signaling pathway; part of cellular response to growth hormone stimulus
Child terms with annotated genes: growth hormone receptor signaling pathway via JAK-STAT (7)
Aspect: biological process
Evidence codes: IBA biological aspect of ancestor; IEA electronic annotation

Genes annotated directly (2):
- GHR (growth hormone receptor): involved in, IBA; IEA
- GH (growth hormone): involved in, IBA

Genes annotated directly: involved in, IEA (5):
IGF1, JAK2, PIK3R1, SOCS2, STAT3

Further genes annotated to more specific terms (5):
- JAK1 (Janus kinase 1)
- JAK3 (Janus kinase 3)
- STAT5A (signal transducer and activator of transcription 5A)
- STAT6 (signal transducer and activator of transcription 6)
- TYK2 (tyrosine kinase 2)
